Organism: Homo sapiens
Source: miEAA, miRPathDB GO Biological process mature

microRNAs (19):
hsa-miR-135a-5p, hsa-miR-138-5p, hsa-miR-139-5p, hsa-miR-148a-3p, hsa-miR-153-3p, hsa-miR-17-5p, hsa-miR-181a-5p, hsa-miR-182-5p, hsa-miR-183-5p, hsa-miR-200c-3p, hsa-miR-203a-3p, hsa-miR-204-5p, hsa-miR-205-5p, hsa-miR-29a-3p, hsa-miR-29b-3p, hsa-miR-29c-3p, hsa-miR-34c-5p, hsa-miR-376c-3p, hsa-miR-9-5p

microRNA set: regulation of anoikis
